LINC01160
Homo sapiens, Enrichr library lncHUB lncRNA Co-Expression

Set type: genes whose expression correlates most with the named gene across public RNA-seq samples
Resource: https://amp.pharm.mssm.edu/lnchub/

Genes (100):
AEN, AKAP3, ANHX, ARID3B, BEND3, C19orf85, CDC25A, CLEC4D, CPEB1, DCAF4, DDX4, DDX43, DND1, DPPA4, DPPA5, ERCC6L, ERVW-1, FRAT2, GIP, GJA10, HDGFL1, HELLS, HERC5, HIC2, HYAL4,
IGF2BP1, IQCF1, KHDC3L, KLHL18, KLRG2, KTI12, L1TD1, LIN28B, LUZP4, MKRN1, MSH2, MYBL2, NANOG, NANOGP8, NANOS3, NLRP2, NLRP7, NLRP9, NR6A1, NSMAF, OOEP, PHC1, PHTF2, PIF1, PIM2,
POU5F1, POU5F1B, PRDM14, PTPN12, RAB15, RAD51, RBMXL2, RNF17, RPL10L, SALL4, SLC66A3, SOCS4, SOWAHD, SOX15, SPATA22, SPSB2, TBPL2, TCL1B, TEAD4, TENT5B, TET1, TMEM202, TRIM60, TRIM71, TRIML2,
TUBB8B, UBAP2, USP6, UTF1, VENTX, VRTN, WDHD1, WDR62, ZAN, ZBTB39, ZFP42, ZNF296, ZNF490, ZNF492, ZNF534, ZNF578, ZNF676, ZNF705D, ZNF716, ZNF723, ZNF728, ZNF729, ZNF98, ZNF99, ZYG11A
